# Loss of speech

Organism: Homo sapiens
Source: Human Phenotype Ontology gene annotations

Genes with this phenotype in their diseases (46):
- SPG7 (SPG7 matrix AAA peptidase subunit, paraplegin): Primary lateral sclerosis (ORPHA:35689, frequent)
- MECP2 (methyl-CpG binding protein 2): Atypical Rett syndrome (ORPHA:3095, very frequent)
- NAXD (NAD(P)HX dehydratase): NAD(P)HX dehydratase deficiency (OMIM:618321)
- PSEN1 (presenilin 1): Behavioral variant of frontotemporal dementia (ORPHA:275864, very frequent)
- SMC1A (structural maintenance of chromosomes 1A): Atypical Rett syndrome (ORPHA:3095, very frequent)
- IRF2BPL (interferon regulatory factor 2 binding protein like): neurodevelopmental disorder with regression, abnormal movements, loss of speech, and seizures (OMIM:618088)
- GM2A (ganglioside GM2 activator): GM2 gangliosidosis, AB variant (ORPHA:309246, frequent); Tay-Sachs disease AB variant (OMIM:272750)
- ABCD1 (ATP binding cassette subfamily D member 1): adrenoleukodystrophy (OMIM:300100)
- NTNG1 (netrin G1): Atypical Rett syndrome (ORPHA:3095, very frequent)
- TREM2 (triggering receptor expressed on myeloid cells 2): Behavioral variant of frontotemporal dementia (ORPHA:275864, very frequent)
- CHMP2B (charged multivesicular body protein 2B): frontotemporal dementia and/or amyotrophic lateral sclerosis 7 (OMIM:600795); Behavioral variant of frontotemporal dementia (ORPHA:275864, very frequent)
- PSAP (prosaposin): Metachromatic leukodystrophy, adult form (ORPHA:309271, occasional); Metachromatic leukodystrophy, late infantile form (ORPHA:309256, occasional); metachromatic leukodystrophy due to saposin B deficiency (OMIM:249900); 1 more
- GRIN2A (glutamate ionotropic receptor NMDA type subunit 2A): Landau-Kleffner syndrome (ORPHA:98818, very frequent)
- TREX1 (three prime repair exonuclease 1): Aicardi-Goutières syndrome (ORPHA:51, frequent)
- TMEM106B (transmembrane protein 106B): Behavioral variant of frontotemporal dementia (ORPHA:275864, very frequent)
- RNASEH2C (ribonuclease H2 subunit C): Aicardi-Goutières syndrome (ORPHA:51, frequent)
- NPC2 (NPC intracellular cholesterol transporter 2): Niemann-Pick disease, type C2 (OMIM:607625)
- SARDH (sarcosine dehydrogenase): Sarcosinemia (ORPHA:3129, occasional)
- GRN (granulin precursor): Behavioral variant of frontotemporal dementia (ORPHA:275864, very frequent)
- MAN2B1 (mannosidase alpha class 2B member 1): Alpha-mannosidosis, infantile form (ORPHA:309282, very rare)
- ARSA (arylsulfatase A): Metachromatic leukodystrophy, adult form (ORPHA:309271, occasional); Metachromatic leukodystrophy, late infantile form (ORPHA:309256, occasional); Metachromatic leukodystrophy, juvenile form (ORPHA:309263, occasional); 1 more
- VCP (valosin containing protein): Behavioral variant of frontotemporal dementia (ORPHA:275864, very frequent)
- MAPT (microtubule associated protein tau): Behavioral variant of frontotemporal dementia (ORPHA:275864, very frequent)
- RNU7-1 (RNA, U7 small nuclear 1): Aicardi-Goutières syndrome (ORPHA:51, frequent)
- BSCL2 (BSCL2 lipid droplet biogenesis associated, seipin): severe neurodegenerative syndrome with lipodystrophy (OMIM:615924)
- ADAR (adenosine deaminase RNA specific): Aicardi-Goutieres syndrome 6 (OMIM:615010); Aicardi-Goutières syndrome (ORPHA:51, frequent)
- GALC (galactosylceramidase): Late-infantile/juvenile Krabbe disease (ORPHA:206443, frequent); Adult Krabbe disease (ORPHA:206448, very rare)
- NPC1 (NPC intracellular cholesterol transporter 1): Niemann-Pick disease, type C1 (OMIM:257220)
- AARS2 (alanyl-tRNA synthetase 2, mitochondrial): leukoencephalopathy, progressive, with ovarian failure (OMIM:615889, 2/6)
- CLN8 (CLN8 transmembrane ER and ERGIC protein): Northern epilepsy (ORPHA:1947, frequent)
- PPT1 (palmitoyl-protein thioesterase 1): neuronal ceroid lipofuscinosis 1 (OMIM:256730)
- CDKL5 (cyclin dependent kinase like 5): Atypical Rett syndrome (ORPHA:3095, very frequent)
- SAMHD1 (SAM and HD domain containing deoxynucleoside triphosphate triphosphohydrolase 1): Aicardi-Goutières syndrome (ORPHA:51, frequent)
- GABBR2 (gamma-aminobutyric acid type B receptor subunit 2): Atypical Rett syndrome (ORPHA:3095, very frequent)
- RNASEH2A (ribonuclease H2 subunit A): Aicardi-Goutières syndrome (ORPHA:51, frequent)
- LSM11 (LSM11, U7 small nuclear RNA associated): Aicardi-Goutières syndrome (ORPHA:51, frequent)
- PRNP (prion protein (Kanno blood group)): Fatal familial insomnia (ORPHA:466, occasional)
- TPK1 (thiamin pyrophosphokinase 1): childhood encephalopathy due to thiamine pyrophosphokinase deficiency (OMIM:614458, 1/5)
- RNASEH2B (ribonuclease H2 subunit B): Aicardi-Goutières syndrome (ORPHA:51, frequent)
- ALS2 (alsin Rho guanine nucleotide exchange factor ALS2): Juvenile primary lateral sclerosis (ORPHA:247604, frequent)
- ALDH18A1 (aldehyde dehydrogenase 18 family member A1): Autosomal recessive spastic paraplegia type 9B (ORPHA:447760, occasional)
- ERLIN2 (ER lipid raft associated 2): Juvenile primary lateral sclerosis (ORPHA:247604, frequent)
- SQSTM1 (sequestosome 1): Behavioral variant of frontotemporal dementia (ORPHA:275864, very frequent)
- SLC19A3 (solute carrier family 19 member 3): biotin-responsive basal ganglia disease (OMIM:607483, 2/2)
- IFIH1 (interferon induced with helicase C domain 1): Aicardi-Goutières syndrome (ORPHA:51, frequent)
- HGSNAT (heparan-alpha-glucosaminide N-acetyltransferase): mucopolysaccharidosis type 3C (OMIM:252930, 4/11)

Identifier: HP:0002371
Parent terms: is a Abnormal speech pattern
